bone remodeling
Homo sapiens, Harmonizome dataset GO Biological Process Annotations 2015

The continuous turnover of bone matrix and mineral that involves first, an increase in resorption (osteoclastic activity) and later, reactive bone formation (osteoblastic activity). The process of bone remodeling takes place in the adult skeleton at discrete foci. The process ensures the mechanical integrity of the skeleton throughout life and plays an important role in calcium homeostasis. An imbalance in the regulation of bone resorption and bone formation results in many of the metabolic bone diseases, such as osteoporosis. (Gene Ontology, GO_0046849)

Link: http://amigo.geneontology.org/amigo/term/GO:0046849
Set type: biological process

Genes (17):
- EFNA2 (ephrin A2)
- EFNA4 (ephrin A4)
- ENPP1 (ectonucleotide pyrophosphatase/phosphodiesterase 1)
- EPHA2 (EPH receptor A2)
- HTR1B (5-hydroxytryptamine receptor 1B)
- IL6 (interleukin 6)
- LGR4 (leucine rich repeat containing G protein-coupled receptor 4)
- LRP5 (LDL receptor related protein 5)
- LRP6 (LDL receptor related protein 6)
- LTBP3 (latent transforming growth factor beta binding protein 3)
- MITF (melanocyte inducing transcription factor)
- NOTCH2 (notch receptor 2)
- RASSF2 (Ras association domain family member 2)
- SLC34A1 (solute carrier family 34 member 1)
- SPP2 (secreted phosphoprotein 2)
- TPH1 (tryptophan hydroxylase 1)
- WNT16 (Wnt family member 16)
